microRNA set: Gabrb3
Species: Mus musculus
Database: miEAA, miRTarBase mature

microRNAs (3):
- mmu-miR-136-5p
- mmu-miR-17-5p
- mmu-miR-541-5p
